GO term: plasma membrane organization
Species: Homo sapiens
Database: Gene Ontology annotations
Description: A process that is carried out at the cellular level which results in the assembly, arrangement of constituent parts, or disassembly of the plasma membrane.
Identifier: GO:0007009
Synonyms: plasma membrane organisation
Parent terms: is a membrane organization; part of endomembrane system organization
Child terms with annotated genes: plasma membrane repair (25); plasma membrane phospholipid scrambling (29); T-tubule organization (3); myelin maintenance (16); plasma membrane raft localization (1); plasma membrane raft organization (13); integrin biosynthetic process (1); plasma membrane tubulation (16); cornified envelope assembly (6)
Aspect: biological process
Evidence codes: IBA biological aspect of ancestor; IDA direct assay; IEA electronic annotation; IMP mutant phenotype; ISS sequence or structural similarity; TAS traceable author statement

Genes annotated directly (10):
- NHERF1 (NHERF family PDZ scaffold protein 1): involved in, IEA; ISS (occurs in ependyma; occurs in brain; part of maintenance of epithelial cell apical/basal polarity) PMID:25775275
- TLCD1 (TLC domain containing 1): involved in, IMP PMID:30509349; IBA
- OSBPL2 (oxysterol binding protein like 2): involved in, IMP PMID:30581148
- ANK3 (ankyrin 3): involved in, IMP PMID:17620337
- SERP1 (stress associated endoplasmic reticulum protein 1): involved in, TAS PMID:10601334
- SPTBN1 (spectrin beta, non-erythrocytic 1): involved in, IMP PMID:17620337
- TLCD2 (TLC domain containing 2): involved in, IMP PMID:30509349; IBA
- CR1 (complement C3b/C4b receptor 1 (Knops blood group)): involved in, IDA (occurs in erythrocyte) PMID:24022490
- A4GALT (alpha 1,4-galactosyltransferase (P1PK blood group)): acts upstream of or within, IDA PMID:10747952
- CAV3 (caveolin 3): involved in, ISS (occurs in cell of skeletal muscle)

Genes annotated directly: involved in, IEA (5):
BAIAP2, BAIAP2L1, BAIAP2L2, MTSS1, MTSS2

Further genes annotated to more specific terms (105):
- ABCA7 (ATP binding cassette subfamily A member 7)
- ABCD1 (ATP binding cassette subfamily D member 1)
- ABCD2 (ATP binding cassette subfamily D member 2)
- ANK2 (ankyrin 2)
- ANO3 (anoctamin 3)
- ANO4 (anoctamin 4)
- ANO5 (anoctamin 5)
- ANO6 (anoctamin 6)
- ANO7 (anoctamin 7)
- ANO9 (anoctamin 9)
- ARL8B (ARF like GTPase 8B)
- ATG9A (autophagy related 9A)
- ATG9B (autophagy related 9B)
- BIN1 (bridging integrator 1)
- BIN2 (bridging integrator 2)
- BIN3 (bridging integrator 3)
- CAV1 (caveolin 1)
- CAV2 (caveolin 2)
- CAVIN2 (caveolae associated protein 2)
- CHMP1A (charged multivesicular body protein 1A)
- CHMP1B (charged multivesicular body protein 1B)
- CHMP2A (charged multivesicular body protein 2A)
- CHMP2B (charged multivesicular body protein 2B)
- CHMP3 (charged multivesicular body protein 3)
- CHMP4A (charged multivesicular body protein 4A)
- CHMP4B (charged multivesicular body protein 4B)
- CHMP4BP1 (charged multivesicular body protein 4B pseudogene 1)
- CHMP4C (charged multivesicular body protein 4C)
- CHMP5 (charged multivesicular body protein 5)
- CHMP6 (charged multivesicular body protein 6)
- CHMP7 (charged multivesicular body protein 7)
- CLN3 (CLN3 lysosomal/endosomal transmembrane protein, battenin)
- CLPTM1L (CLPTM1 like)
- CLU (clusterin)
- CNP (2',3'-cyclic nucleotide 3' phosphodiesterase)
- COL5A1 (collagen type V alpha 1 chain)
- COLEC12 (collectin subfamily member 12)
- CXCR4 (C-X-C motif chemokine receptor 4)
- DEGS1 (delta 4-desaturase, sphingolipid 1)
- DMKN (dermokine)
- EHD2 (EH domain containing 2)
- EMP2 (epithelial membrane protein 2)
- EPB41L3 (erythrocyte membrane protein band 4.1 like 3)
- FA2H (fatty acid 2-hydroxylase)
- FER1L5 (fer-1 like family member 5)
- FLOT1 (flotillin 1)
- FNBP1 (formin binding protein 1)
- FNBP1L (formin binding protein 1 like)
- HDAC3 (histone deacetylase 3)
- ILK (integrin linked kinase)
- IQGAP1 (IQ motif containing GTPase activating protein 1)
- MAFB (MAF bZIP transcription factor B)
- MICALL1 (MICAL like 1)
- MIR138-1 (microRNA 138-1)
- MIR26A1 (microRNA 26a-1)
- MYH9 (myosin heavy chain 9)
- MYOF (myoferlin)
- MYRF (myelin regulatory factor)
- NDRG1 (N-myc downstream regulated 1)
- P2RX7 (purinergic receptor P2X 7)
- PACSIN1 (protein kinase C and casein kinase substrate in neurons 1)
- PACSIN2 (protein kinase C and casein kinase substrate in neurons 2)
- PACSIN3 (protein kinase C and casein kinase substrate in neurons 3)
- PALS1 (protein associated with LIN7 1, MAGUK p55 family member)
- PLEC (plectin)
- PLSCR1 (phospholipid scramblase 1)
- PLSCR2 (phospholipid scramblase 2)
- PLSCR3 (phospholipid scramblase 3)
- PLSCR4 (phospholipid scramblase 4)
- PLSCR5 (phospholipid scramblase family member 5)
- PRX (periaxin)
- PTEN (phosphatase and tensin homolog)
- PTPRC (protein tyrosine phosphatase receptor type C)
- RAB3A (RAB3A, member RAS oncogene family)
- SERINC2 (serine incorporator 2)
- SERINC3 (serine incorporator 3)
- SERINC5 (serine incorporator 5)
- SMPD1 (sphingomyelin phosphodiesterase 1)
- SNX18 (sorting nexin 18)
- SNX33 (sorting nexin 33)
- SNX9 (sorting nexin 9)
- SOD1 (superoxide dismutase 1)
- STX2 (syntaxin 2)
- STX4 (syntaxin 4)
- STXBP1 (syntaxin binding protein 1)
- SYT1 (synaptotagmin 1)
- SYT11 (synaptotagmin 11)
- SYT7 (synaptotagmin 7)
- SYTL4 (synaptotagmin like 4)
- TMEM41B (transmembrane protein 41B)
- TMEM63B (transmembrane protein 63B)
- TRIM72 (tripartite motif containing 72)
- TRIP10 (thyroid hormone receptor interactor 10)
- TRPC5 (transient receptor potential cation channel subfamily C member 5)
- UGCG (UDP-glucose ceramide glucosyltransferase)
- VDAC2 (voltage dependent anion channel 2)
- VMP1 (vacuole membrane protein 1)
- VPS4A (vacuolar protein sorting 4 homolog A)
- VPS4B (vacuolar protein sorting 4 homolog B)
- WHAMM (WASP homolog associated with actin, golgi membranes and microtubules)
- XKR4 (XK related 4)
- XKR6 (XK related 6)
- XKR7 (XK related 7)
- XKR8 (XK related 8)
- XKR9 (XK related 9)
